Las1 complex
Arabidopsis thaliana, Gene Ontology annotations

A four subunit complex, that comprises all the necessary RNA processing enzymes (endonuclease, polynucleotide kinase, and exonuclease) to mediate 'cistronic rRNA transcript ITS2 (internal transcribed spacer) cleavage' (GO:0000448).

Identifier: GO:0090730
Parent terms: is a endoribonuclease complex; is a protein kinase complex; is a exoribonuclease complex; part of cytosol
Aspect: cellular component
Evidence codes: IEA electronic annotation

Genes annotated directly (1):
- AT5G12220 (las1-like family protein): part of, IEA
